GO term: inositol-1,3,4-trisphosphate 6-kinase activity
Species: Arabidopsis thaliana
Database: Gene Ontology annotations
Description: Catalysis of the reaction: 1D-myo-inositol 1,3,4-trisphosphate + ATP = 1D-myo-inositol 1,3,4,6-tetrakisphosphate + ADP + H+.
Identifier: GO:0052725
Synonyms: inositol 1,3,4-trisphosphate 6-kinase activity
Parent terms: is a inositol trisphosphate kinase activity
Aspect: molecular function
Evidence codes: IBA biological aspect of ancestor; IDA direct assay; IEA electronic annotation

Genes annotated directly (5):
- AT4G08170 (Inositol 1,3,4-trisphosphate 5/6-kinase family protein): enables, IDA PMID:17698066; IEA; IBA
- AT4G33770 (Inositol 1,3,4-trisphosphate 5/6-kinase family protein): enables, IDA PMID:17698066; IEA; IBA
- IPK2BETA (inositol polyphosphate kinase 2 beta): enables, IDA PMID:12566584
- ITPK1 (Inositol 1,3,4-trisphosphate 5/6-kinase family protein): enables, IDA PMID:9126335; IEA; IBA
- ITPK4 (inositol 1,3,4-trisphosphate 5/6-kinase 4): enables, IDA PMID:17698066; IEA; IBA
